Organism: Homo sapiens
Source: Comparative Toxicogenomics Database

Marker or mechanism genes (4):
- THAS (thoracoabdominal syndrome): PMID 2139758
- IFT80 (intraflagellar transport 80): PMID 17468754
- ATRX (ATRX chromatin remodeler): PMID 19291773
- ILK (integrin linked kinase): PMID 23045294

Disease: Thoracic Diseases
Identifier: MESH:D013896
